Organism: Homo sapiens
Source: miEAA, miRWalk GO mature

microRNAs (75):
hsa-miR-29b-3p, hsa-miR-19b-3p, hsa-miR-708-5p, hsa-miR-29a-3p, hsa-miR-877-5p, hsa-miR-365a-3p, hsa-miR-26b-5p, hsa-miR-10a-5p, hsa-miR-296-3p, hsa-let-7b-5p, hsa-miR-30a-5p, hsa-miR-182-5p, hsa-miR-877-3p, hsa-miR-1226-3p, hsa-miR-320b, hsa-miR-210-3p, hsa-miR-92b-3p, hsa-miR-409-3p, hsa-miR-26a-5p, hsa-miR-92a-1-5p, hsa-miR-148b-3p, hsa-miR-196b-5p, hsa-miR-484, hsa-miR-421, hsa-miR-1-3p,
hsa-miR-744-5p, hsa-miR-320a-3p, hsa-miR-142-3p, hsa-miR-106b-5p, hsa-miR-340-5p, hsa-miR-3934-5p, hsa-miR-320c, hsa-miR-16-5p, hsa-miR-196a-5p, hsa-miR-505-5p, hsa-miR-324-3p, hsa-miR-324-5p, hsa-miR-301a-3p, hsa-miR-107, hsa-miR-99a-5p, hsa-miR-128-3p, hsa-miR-331-3p, hsa-miR-18a-3p, hsa-miR-17-3p, hsa-miR-10b-5p, hsa-miR-652-3p, hsa-miR-218-5p, hsa-miR-25-3p, hsa-miR-505-3p, hsa-miR-124-3p,
hsa-miR-29c-3p, hsa-miR-140-3p, hsa-miR-144-3p, hsa-miR-335-5p, hsa-miR-92a-3p, hsa-miR-940, hsa-miR-20a-5p, hsa-miR-221-3p, hsa-miR-1229-3p, hsa-miR-187-3p, hsa-miR-330-3p, hsa-miR-130b-3p, hsa-miR-423-5p, hsa-miR-185-5p, hsa-miR-1180-3p, hsa-miR-760, hsa-miR-30a-3p, hsa-miR-17-5p, hsa-miR-935, hsa-miR-200c-3p, hsa-let-7e-5p, hsa-miR-186-5p, hsa-miR-193b-3p, hsa-miR-615-3p, hsa-miR-183-5p

microRNA set: GO0051258 protein polymerization
